# cognitive disorder

Organism: Rattus norvegicus
Source: Alliance of Genome Resources disease annotations
Further genes annotated only to more specific terms: 988
Evidence codes: IDA direct assay; IEA electronic annotation; IEP expression pattern; IMP mutant phenotype

A disease of mental health that affects cognitive functions including memory processing, perception and problem solving.

Associated genes (44):
- Chrna7 (cholinergic receptor nicotinic alpha 7 subunit): implicated, IDA PMID:19158670
- Nr3c1 (nuclear receptor subfamily 3, group C, member 1): marker, IEP PMID:22971526
- Tardbp (TAR DNA binding protein): marker via orthology, IEA based on TARDBP (Hsa)
- Csf3 (colony stimulating factor 3): implicated via orthology, IEA based on CSF3 (Hsa)
- Scn8a (sodium voltage-gated channel alpha subunit 8): implicated via orthology, IEA based on SCN8A (Hsa)
- Grin2b (glutamate ionotropic receptor NMDA type subunit 2B): marker, IEP PMID:26656067
- Nkain2 (sodium/potassium transporting ATPase interacting 2): implicated via orthology, IEA based on NKAIN2 (Hsa)
- Bace1 (beta-secretase 1): marker, IEP PMID:28455102
- Adam10 (ADAM metallopeptidase domain 10): marker, IEP PMID:28455102
- Fgf2 (fibroblast growth factor 2): implicated via orthology, IEA based on FGF2 (Hsa)
- Apoe (apolipoprotein E): implicated via orthology, IEA based on APOE (Hsa)
- Lamp2 (lysosome associated membrane protein 2): implicated, IMP (Lamp2<em1>) PMID:29720683; IMP PMID:29720683
- Adipoq (adiponectin, C1Q and collagen domain containing): marker via orthology, IEA based on ADIPOQ (Hsa)
- Il4 (interleukin 4): marker, IEP PMID:24713401
- Actr3 (actin related protein 3): marker, IEP PMID:24069387
- Dmd (dystrophin): implicated via orthology, IEA based on DMD (Hsa)
- Mapt (microtubule-associated protein tau): implicated, IDA PMID:24335173; IDA PMID:25683673; IDA PMID:24993525; 3 more
- Bdnf (brain-derived neurotrophic factor): implicated via orthology, IEA based on BDNF (Hsa) | marker, IEP PMID:22948091
- Cartpt (CART prepropeptide): marker, IEP PMID:30825582
- Mmp9 (matrix metallopeptidase 9): marker, IEP PMID:22363061
- App (amyloid beta precursor protein): marker, IEP PMID:28455102; IEP PMID:28836062 | implicated via orthology, IEA based on APP (Hsa)
- Rela (RELA proto-oncogene, NF-kB subunit): marker, IEP PMID:36708885
- Ntrk2 (neurotrophic receptor tyrosine kinase 2): implicated, IMP PMID:22948091
- Ghrh (growth hormone releasing hormone): implicated via orthology, IEA based on GHRH (Hsa)
- Grin2a (glutamate ionotropic receptor NMDA type subunit 2A): marker, IEP PMID:26656067
- Gsr (glutathione-disulfide reductase): marker via orthology, IEA based on GSR (Hsa)
- Apoc3 (apolipoprotein C3): implicated via orthology, IEA based on APOC3 (Hsa)
- Ppp1r9b (protein phosphatase 1, regulatory subunit 9B): marker, IEP PMID:24069387
- Htr7 (5-hydroxytryptamine receptor 7): implicated, IMP PMID:21558435
- Grm5 (glutamate metabotropic receptor 5): implicated, IDA PMID:34217728
- Hmgb1 (high mobility group box 1): marker, IEP PMID:36708885
- Apbb2 (amyloid beta precursor protein binding family B member 2): implicated via orthology, IEA based on APBB2 (Hsa)
- Il1b (interleukin 1 beta): implicated, IDA PMID:23251531 | marker, IEP PMID:36708885
- Mmp3 (matrix metallopeptidase 3): marker, IEP PMID:22363061
- Pparg (peroxisome proliferator-activated receptor gamma): implicated via orthology, IEA based on PPARG (Hsa)
- Esr2 (estrogen receptor 2): implicated via orthology, IEA based on ESR2 (Hsa)
- Grin1 (glutamate ionotropic receptor NMDA type subunit 1): marker, IEP PMID:26656067
- Irak1 (interleukin-1 receptor-associated kinase 1): marker, IEP PMID:22277195
- Dbn1 (drebrin 1): marker via orthology, IEA based on DBN1 (Hsa) | marker, IEP PMID:21440628
- Comt (catechol-O-methyltransferase): implicated via orthology, IEA based on Comt (Mmu); IEA based on COMT (Hsa)
- Ephb2 (Eph receptor B2): marker via orthology, IEA based on EPHB2 (Hsa)
- Hsp90aa1 (heat shock protein 90 alpha family class A member 1): marker via orthology, IEA based on HSP90AA1 (Hsa)
- Ptger2 (prostaglandin E receptor 2): implicated, IMP PMID:27477533
- Ager (advanced glycosylation end product-specific receptor): marker, IEP PMID:36708885

Identifier: DOID:1561
Synonyms: Clerambault syndrome; cognition disorder; Cognition Disorders; cognitive disease; Delirium, Dementia, Amnestic, Cognitive Disorders; Kandinsky Syndrome
Parent terms: is a disease of mental health
Child terms with annotated genes: X-linked female-restricted neurodegenerative disorder with Parkinsonism and cognitive impairment (1); Huntington's disease-like 2 (1); hereditary spastic paraplegia 75 (1); amnestic disorder (16); Huntington's disease (140); dementia (642); anxiety disorder (87); psychotic disorder (280); mood disorder (253); subacute delirium (33); Cognitive Dysfunction (5)
